# iron metabolism disease

Organism: Rattus norvegicus
Source: Rat Genome Database disease ontology annotations
Evidence codes: ISO sequence orthology

Disorders in the processing of iron in the body: its absorption, transport, storage, and utilization. (From Mosby's Medical, Nursing, & Allied Health Dictionary, 4th ed)

Genes annotated directly (6):
- Clu (clusterin): ISO PMID:18723004
- Cp (ceruloplasmin): ISO from CTD PMID:16988052
- Ftl1 (ferritin light chain 1): ISO from ClinVar PMID:10366790; ISO from CTD PMID:16822677
- Hmox1 (heme oxygenase 1): ISO from CTD PMID:9884342
- Mon1a (MON1 vesicular trafficking associated A): ISO from CTD PMID:17632513
- Tfrc (transferrin receptor): ISO from CTD PMID:17163184

Further genes annotated to more specific terms (81):
- Akr1d1 (aldo-keto reductase family 1, member D1)
- Alad (aminolevulinate dehydratase)
- Alas2 (5'-aminolevulinate synthase 2)
- App (amyloid beta precursor protein)
- Atp13a2 (ATPase cation transporting 13A2)
- Atp2a2 (ATPase sarcoplasmic/endoplasmic reticulum Ca2+ transporting 2)
- Atp7a (ATPase copper transporting alpha)
- B2m (beta-2 microglobulin)
- Bcs1l (BCS1 ubiquinol-cytochrome c reductase complex chaperone)
- Bmp2 (bone morphogenetic protein 2)
- Bmp6 (bone morphogenetic protein 6)
- C1h19orf12 (similar to human chromosome 19 open reading frame 12)
- C1qa (complement C1q A chain)
- Cdk13 (cyclin-dependent kinase 13)
- Coasy (Coenzyme A synthase)
- Col17a1 (collagen type XVII alpha 1 chain)
- Crat (carnitine O-acetyltransferase)
- Crp (C-reactive protein)
- Cryba1 (crystallin, beta A1)
- Cst3 (cystatin C)
- Dcaf17 (DDB1 and CUL4 associated factor 17)
- Ddx3x (DEAD-box helicase 3, X-linked)
- Dock6 (dedicator of cytokinesis 6)
- Echs1 (enoyl-CoA hydratase, short chain 1)
- Entpd1 (ectonucleoside triphosphate diphosphohydrolase 1)
- Epas1 (endothelial PAS domain protein 1)
- Eya1 (EYA transcriptional coactivator and phosphatase 1)
- F7 (coagulation factor VII)
- Fa2h (fatty acid 2-hydroxylase)
- Fn1 (fibronectin 1)
- Fth1 (ferritin heavy chain 1)
- Ggt1 (gamma-glutamyltransferase 1)
- Gldc (glycine decarboxylase)
- Gnb2 (G protein subunit beta 2)
- Gpx1 (glutathione peroxidase 1)
- Gsr (glutathione-disulfide reductase)
- Gstm1 (glutathione S-transferase mu 1)
- Gstt1 (glutathione S-transferase theta 1)
- Hamp (hepcidin antimicrobial peptide)
- Hcfc1 (host cell factor C1)
- Hfe (homeostatic iron regulator)
- Hjv (hemojuvelin BMP co-receptor)
- Hp (haptoglobin)
- Il6 (interleukin 6)
- Ireb2 (iron responsive element binding protein 2)
- Itga2 (integrin subunit alpha 2)
- Kat5 (lysine acetyltransferase 5)
- Kras (KRAS proto-oncogene, GTPase)
- Lrp2 (LDL receptor related protein 2)
- Mapt (microtubule-associated protein tau)
- Mb (myoglobin)
- Mpo (myeloperoxidase)
- Myo18a (myosin XVIIIa)
- Nox1 (NADPH oxidase 1)
- Pank2 (pantothenate kinase 2)
- Piga (phosphatidylinositol glycan anchor biosynthesis, class A)
- Pla2g6 (phospholipase A2 group VI)
- Pon1 (paraoxonase 1)
- Pten (phosphatase and tensin homolog)
- Reps1 (RALBP1 associated Eps domain containing 1)
- Rnu6atac (RNA, U6atac small nuclear)
- Scn2a (sodium voltage-gated channel alpha subunit 2)
- Slc11a2 (solute carrier family 11 member 2)
- Slc2a1 (solute carrier family 2 member 1)
- Slc40a1 (solute carrier family 40 member 1)
- Slc4a1 (solute carrier family 4 member 1 (Diego blood group))
- Smc1a (structural maintenance of chromosomes 1A)
- Snca (synuclein alpha)
- Sncb (synuclein, beta)
- Sncg (synuclein, gamma)
- Sod1 (superoxide dismutase 1)
- Sox5 (SRY-box transcription factor 5)
- Stab1 (stabilin 1)
- Stat1 (signal transducer and activator of transcription 1)
- Stub1 (STIP1 homology and U-box containing protein 1)
- Tf (transferrin)
- Tfr2 (transferrin receptor 2)
- Tmprss6 (transmembrane serine protease 6)
- Tnf (tumor necrosis factor)
- Unc93b1 (unc-93B1 regulator of TLR signaling)
- Wdr45 (WD repeat domain 45)

Identifier: DOID:2351
Synonyms: disorder of iron metabolism; iron disorder; iron metabolism disorder; iron metabolism disorders
Parent terms: is a mineral metabolism disease
Child terms with annotated genes: aceruloplasminemia (2); neurodegeneration with brain iron accumulation (21); iron deficiency anemia (40); Hyperferritinemia (3); L-Ferritin Deficiency (1); Iron Overload (33); Heme Oxygenase 1 Deficiency (1)
